# fasting hyperinsulinemia

Organism: Homo sapiens
Source: Harmonizome dataset GWASdb SNP-Phenotype Associations
Set type: phenotype
Association: gene-phenotype associations by manual GWAS curation
Measurement: genetic association by data aggregation from genome-wide association and other genetic association studies

An increased concentration of insulin in the blood in the fasting state, i.e., not as the response to food intake. (Human Phenotype Ontology, HP_0008283)

Genes (27):
G6PC2 MTNR1B GCKR ADCY5 COBLL1 MADD FADS1 CRY2 SLC2A2 GLIS3 SLC30A8 IGF1 PDGFC TCF7L2 PEPD PPARG SYN2 AKAP6 SPAG16 SULF1 CLSTN2 ARHGEF7 PTCHD3 SNX29 TMEM135
MCUB ALK

Link: http://jjwanglab.org/gwasdb/gwasdb2/gwasdb2/go_trait/HP:0008283
